GO term: post-anal tail morphogenesis
Species: Xenopus laevis
Database: Gene Ontology annotations
Description: The process in which a post-anal tail is generated and organized. A post-anal tail is a muscular region of the body that extends posterior to the anus. The post-anal tail may aid locomotion and balance.
Identifier: GO:0036342
Parent terms: is a anatomical structure morphogenesis
Aspect: biological process
Evidence codes: IMP mutant phenotype

Genes annotated directly (5):
- adprhl1.L (ADP-ribosylhydrolase like 1 L homeolog): acts upstream of or within, IMP PMID:32726316
- chrd.S (chordin, gene 1 S homeolog): acts upstream of or within, IMP PMID:8001117
- pou5f3.2.L (POU class 5 homeobox 3, gene 2 L homeolog): acts upstream of or within, IMP PMID:16860542
- pou5f3.3.L (POU class 5 homeobox 3, gene 3 L homeolog): acts upstream of or within, IMP PMID:16860542
- rdd3.L (riddle 3 L homeolog): acts upstream of or within, IMP PMID:18693808
